Organism: Homo sapiens
Source: CellMarker 2.0
Tissue: Prostate
Condition: normal

Marker genes (6):
- CD44 (CD44 molecule (IN blood group)): experiment (PMID 18946470, 25567531)
- CDK12 (cyclin dependent kinase 12): experiment (PMID 32317181)
- TACSTD2 (tumor associated calcium signal transducer 2): reported as TROP2; experiment (PMID 25567531)
- CASP3 (caspase 3): reported as SCA-1; experiment (PMID 18946470)
- ALCAM (activated leukocyte cell adhesion molecule): reported as CD166; experiment (PMID 25567531)
- PROM1 (prominin 1): reported as CD133; experiment (PMID 18946470)

Cell type: Stem cell, Prostate
Cell Ontology: CL:0000034
Papers: Generation of a prostate from a single adult stem cell. Nature 2008 (PMID 18946470) | Enrichment of Human Stem-Like Prostate Cells with s-SHIP Promoter Activity Uncovers a Role in Stemness for the Long Noncoding RNA H19. Stem cells and development 2015 (PMID 25567531) | Pan-cancer Analysis of CDK12 Alterations Identifies a Subset of Prostate Cancers with Distinct Genomic and Clinical Characteristics. European urology 2020 (PMID 32317181)
